Organism: Homo sapiens
Source: Gene Ontology annotations
Aspect: molecular function
Evidence codes: EXP inferred from experiment; IDA direct assay; ISS sequence or structural similarity

Genes annotated directly (5):
- SLC38A4 (solute carrier family 38 member 4): enables, EXP PMID:33928121
- SLC6A15 (solute carrier family 6 member 15): enables, EXP PMID:16226721
- SLC38A7 (solute carrier family 38 member 7): enables, IDA PMID:28416685
- SLC38A1 (solute carrier family 38 member 1): enables, ISS
- SLC38A2 (solute carrier family 38 member 2): enables, ISS

GO term: L-asparagine:sodium symporter activity
Enables the transfer of a solute or solutes from one side of a membrane to the other according to the reaction: L-asparagine(out) + Na+(out) = L-asparagine(in) + Na+(in).
Identifier: GO:0140901
Synonyms: asparagine:sodium symporter activity; sodium:asparagine symporter activity; sodium:L-asparagine symporter activity
Parent terms: is a neutral L-amino acid:sodium symporter activity; is a L-asparagine transmembrane transporter activity; is a alanine:sodium symporter activity
